# mitotic DNA replication termination

Organism: Candida albicans SC5314
Source: Gene Ontology annotations
Aspect: biological process
Evidence codes: IEA electronic annotation

Any DNA replication termination involved in mitotic cell cycle DNA replication.

Genes annotated directly (1):
- CAALFM_C105800CA (uncharacterized protein): acts upstream of or within, IEA

Identifier: GO:1902979
Synonyms: DNA replication termination involved in mitotic cell cycle DNA replication
Parent terms: is a nuclear DNA replication termination; is a mitotic cell cycle process; part of mitotic DNA replication
